CD40 (Homo sapiens): relations recorded in MSigDB transcription factor motif sets

CD40 has its expression controlled by ETS2; GATA1; HMGA1; PAX2; RELA; SP1; ZEB1.